Gene set: biotin metabolic process
Species: Homo sapiens
Database: Harmonizome dataset GO Biological Process Annotations
Description: The chemical reactions and pathways involving biotin, cis-tetrahydro-2-oxothieno(3,4-d)imidazoline-4-valeric acid; the (+) enantiomer is very widely distributed in cells and serves as a carrier in a number of enzymatic beta-carboxylation reactions. (Gene Ontology, GO_0006768)
Link: http://amigo.geneontology.org/amigo/term/GO:0006768
Set type: biological process
Association: gene-biological process associations from curated gene annotations
Measurement: association by literature curation

Genes (11):
- ACACA (acetyl-CoA carboxylase alpha)
- ACACB (acetyl-CoA carboxylase beta)
- BTD (biotinidase)
- HLCS (holocarboxylase synthetase)
- MCCC1 (methylcrotonyl-CoA carboxylase subunit 1)
- MCCC2 (methylcrotonyl-CoA carboxylase subunit 2)
- PC (pyruvate carboxylase)
- PCCA (propionyl-CoA carboxylase subunit alpha)
- PCCB (propionyl-CoA carboxylase subunit beta)
- PDZD11 (PDZ domain containing 11)
- SLC5A6 (solute carrier family 5 member 6)
